Organism: Homo sapiens
Source: DSigDB
Evidence: text mining of abstracts

Genes named with it (5):
- ABCC2 (ATP binding cassette subfamily C member 2): PMID 23402371, 23402371, 21961530, 22430364, 21415249, 21415249
- ABCC3 (ATP binding cassette subfamily C member 3): PMID 22072486, 19732815, 24861759, 22868905, 21780830, 22982073
- ABCC4 (ATP binding cassette subfamily C member 4 (PEL blood group)): PMID 24973542, 21990316, 21990316, 21816313, 22982073
- ABCG2 (ATP binding cassette subfamily G member 2 (JR blood group)): PMID 24973542, 21206135, 24861759, 22982073, 21612343, 24014645
- CDT1 (chromatin licensing and DNA replication factor 1): PMID 22072486, 20231161, 20231161, 23268645, 24973542, 24973542

Compound: VERLUKAST
